Organism: Homo sapiens
Source: miEAA, HMDD precursor

microRNAs (6):
- hsa-mir-30a
- hsa-mir-106b
- hsa-mir-126
- hsa-mir-223
- hsa-mir-19a
- hsa-mir-224

microRNA set: Giant Cell Tumor of Bone
